Organism: Xenopus laevis
Source: Alliance of Genome Resources disease annotations
Evidence codes: IEA electronic annotation

Associated genes (2):
- atp2c1.L (ATPase, Ca++ transporting, type 2C, member 1 L homeolog): implicated via orthology, IEA based on ATP2C1 (Hsa)
- atp2c1.S (ATPase, Ca++ transporting, type 2C, member 1 S homeolog): implicated via orthology, IEA based on ATP2C1 (Hsa)

Disease: Hailey-Hailey disease
A pemphigus that is characterized by recurring blistering most commonly occurring in the folds of the skin, particularly the groin and axillary regions, and has material basis in mutations in the ATP2C1 gene that result in loss of adhesion within the skin. Other sites of the body, such as the neck, perianal, and submammary regions, may likewise be affected.
Identifier: DOID:0050429
Synonyms: ATP2C1-RELATED CONDITION; ATP2C1-RELATED DISORDERS; BCPM; benign chronic pemphigus; benign familial pemphigus; familial benign chronic pemphigus
Parent terms: is a autosomal dominant disease; is a Genetic Skin Diseases; is a pemphigus
